positive regulation of meiosis I
Rattus norvegicus, Gene Ontology annotations

Any process that increases the rate, frequency, or extent of meiosis I, a cell cycle process comprising the steps by which a cell progresses through the first phase of meiosis, in which cells divide and homologous chromosomes are paired and segregated from each other, producing two daughter cells.

Identifier: GO:0060903
Parent terms: is a positive regulation of meiotic nuclear division; is a regulation of meiosis I
Regulates: positively regulates meiosis I
Aspect: biological process
Evidence codes: ISO sequence orthology

Genes annotated directly: acts upstream of or within, ISO (4):
Dmrt1, Eif4g3, Piwil2, Prdm9
